Organism: Homo sapiens
Source: Harmonizome dataset GO Cellular Component Annotations 2023
Set type: cellular component
Association: gene-cellular component associations from curated gene annotations
Measurement: association by literature curation

Genes (7):
- WDR82 (WD repeat domain 82)
- PPP1R10 (protein phosphatase 1 regulatory subunit 10)
- TOX4 (TOX high mobility group box family member 4)
- PPP1CA (protein phosphatase 1 catalytic subunit alpha)
- PPP1CC (protein phosphatase 1 catalytic subunit gamma)
- PPP1R12A (protein phosphatase 1 regulatory subunit 12A)
- PPP1CB (protein phosphatase 1 catalytic subunit beta)

Set: PTW/PP1 phosphatase complex
A protein serine/threonine phosphatase complex that contains a catalytic subunit (PPP1CA, PPP1CB or PPP1CC) and the regulatory subunits PPP1R10 (PNUTS), TOX4 and WDR82, and plays a role in the control of chromatin structure and cell cycle progression during the transition from mitosis into interphase. (Gene Ontology, GO_0072357)
Link: http://amigo.geneontology.org/amigo/term/GO:0072357
